# CHOP-C/EBP complex

Organism: Rattus norvegicus
Source: Gene Ontology annotations
Aspect: cellular component
Evidence codes: IBA biological aspect of ancestor; IEA electronic annotation; IPI physical interaction; ISO sequence orthology

A heterodimeric protein complex that is composed of the transcription factor CHOP (GADD153) and a member of the C/EBP family of transcription factors.

Genes annotated directly (3):
- Ddit3 (DNA-damage inducible transcript 3): part of, IPI PMID:8657121; IPI with Cebpa PMID:8657121; IBA; IEA; 1 more
- Cebpa (CCAAT/enhancer binding protein alpha): part of, IPI PMID:8657121; IPI with UniProtKB:Q62857 PMID:8657121; IEA
- Cebpb (CCAAT/enhancer binding protein beta): part of, IPI with UniProtKB:P35639 PMID:1547942; IPI PMID:8657121; IEA; ISO

Identifier: GO:0036488
Synonyms: CHOP-C/EBP dimer; CHOP-C/EBP heterodimer; GADD153-C/EBP complex
Parent terms: is a RNA polymerase II transcription regulator complex
